Organism: Sus scrofa
Source: Gene Ontology annotations
Aspect: molecular function
Evidence codes: ISS sequence or structural similarity

Genes annotated directly (1):
- AQP3 (aquaporin 3): enables, ISS

Further genes annotated to more specific terms (6):
- AQP1 (aquaporin 1)
- AQP11 (aquaporin 11)
- AQP2 (aquaporin 2)
- SLC2A13 (solute carrier family 2 member 13)
- SLC5A11 (solute carrier family 5 member 11)
- SLC5A3 (solute carrier family 5 member 3)

GO term: polyol transmembrane transporter activity
Enables the transfer of a polyol from one side of a membrane to the other. A polyol is any polyhydric alcohol.
Identifier: GO:0015166
Parent terms: is a transmembrane transporter activity
Child terms with annotated genes: myo-inositol transmembrane transporter activity (3); glycerol transmembrane transporter activity (4)
